mTOR Signaling Activation by Amino Acids
Homo sapiens, Enrichr library Elsevier Pathway Collection

Set type: genes taking part in a curated pathway
Resource: http://www.transgene.ru/disease-pathways/

Genes (48):
ACE2, AKT1, AKT1S1, ATF4, DEPDC5, EIF2AK4, FLCN, FNIP1, GOT2, GSK3B, IGF1, IGF1R, INS, INSR, IRS1, IRS2, KCNJ11, LAMTOR1, LAMTOR2, LAMTOR3, LAMTOR4, LAMTOR5, LARS1, MLST8, MTOR,
NPRL2, NPRL3, PDPK1, PPP1R15A, RAB5A, RHEB, RPTOR, RRAGA, RRAGB, RRAGC, RRAGD, SESN2, SH3BP4, SLC1A5, SLC36A1, SLC3A2, SLC6A19, SLC7A5, SLC7A8, TSC1, TSC2, WDR24, WDR59
